Organism: Schizosaccharomyces pombe
Source: PomBase single-locus phenotype annotations

Genes whose perturbation gives this phenotype (1):
- rap1 (telomere-binding protein Rap1): rap1-5A (amino_acid_mutation, Not assayed or wild type, microscopy) PMID:22959349; rap1-S513A (amino_acid_mutation, Not assayed or wild type, microscopy) PMID:22959349

Phenotype: decreased telomere-nuclear envelope distance during mitotic G2 phase
A physical cellular phenotype observed in the vegetative growth phase of the life cycle in which the distance between one or more telomeres and the nuclear envelope is smaller than normal during G2 phase of the mitotic cell cycle.
Identifier: FYPO:0004792
Synonyms: decreased distance between telomeres and nuclear envelope during mitotic G2 phase; decreased telomere-nuclear envelope distance during mitotic G2 phase during vegetative growth; reduced telomere-nuclear envelope distance during mitotic G2 phase
Parent terms: is a abnormal telomere-nuclear envelope distance during vegetative growth
